Organism: Homo sapiens
Source: Harmonizome dataset Pathway Commons Protein-Protein Interactions
Set type: interacting protein
Association: protein-protein associations from low-throughput or high-throughput protein-protein interaction data
Measurement: association by data aggregation

Genes (400):
TNFAIP3, PSMA2, TGFBR2, PSMD7, NARF, LARS1, LRRFIP2, PSMC3, EPB41L2, RAB5B, CD9, DVL3, MYL6B, MSH6, SUGP2, TNKS, GAPDH, PPP2R5B, TRIM21, SH3GL1, MAP2, GSKIP, PPP2R1A, DYNLL1, RAB11A,
PSMA4, TGFB1, PPP2R1B, SKI, TSC1, HNF4A, VPS33B, FRAT1, AP3S1, PSMA6, HIRA, JUP, XIRP1, RNF146, IFRD1, ANP32B, TUBG1, PHF6, PRMT1, ARRB1, HNRNPUL1, UBC, DNM2, RBM14, TENT4A,
ATP6V1B2, SEPTIN7, CROCC, NCAPG, GSK3B, PSMA1, UBE2O, CDK17, SACK1H, PSMD11, GIPC1, SMAD2, EIF4G2, SNX1, SETX, CHMP2A, CSNK1G2, DVL1, CCN4, PTBP2, SACK1D, LRP5, FZD5, ANXA2, SMAD7,
FRG1, FLII, PSME4, GRIA4, CAMSAP3, CELF1, AIMP2, TRIM29, HSP90AA1, USO1, AP3D1, YWHAH, ARHGEF17, CSK, HNRNPH1, XPO5, TAF15, FZD6, PSME2, SRRM1, OTUD4, COPZ1, SH3GL2, CCNT1, AHNAK,
HNRNPF, GSK3A, MAGOH, NIN, CD46, LAGE3, PSMB3, FYTTD1, FRAT2, SUMO1, PCM1, PRPF3, RAB15, ENKD1, UBXN1, USP9X, C11ORF48, DVL2, CSNK1D, PSMB8, LDHA, SENP2, PSMC6, HIPK2, SNX2,
PRKACA, LRP6, CARM1, UBQLN1, ZWILCH, IQCB1, TLN1, TARDBP, SF3B1, XPO4, MX1, XRCC6, SETD3, RAB5C, PUM1, SEPTIN2, FAM110B, PSME3, TKFC, MYH9, PSMD4, PPP2R5C, PSME1, TSC2, VSNL1,
PRKAR1A, CLASP2, TCF20, MYL6, ARF1, PSMD9, SEPTIN9, NOL8, RCC2, FLNC, BACH1, MSN, SACS, AP2B1, PPP2CA, CSNK1G1, PHGDH, SRP72, RBM4, DNM1L, PSMC4, CYFIP1, PRUNE1, HSPA1B, FLNB,
AXIN2, PPP5C, DAB2, STRAP, ARHGDIB, PHF5A, TEX15, SMAD3, PSMD6, ANXA11, RACK1, ZMAT5, MYH14, XPC, CTNNB1, HLTF, ACTB, TGFB3, PSMB4, SMYD2, RB1CC1, IQGAP2, PPP2R5A, CDC14A, KIF5B,
PRKDC, DAB2IP, DYNC1H1, APC, PPL, RAC2, PSMD1, PCMTD2, MAP3K1, UNC45A, DLG1, PSMC1, PSMB7, DIAPH3, XPO7, PSMB10, RAN, RNF111, HTT, GLIS2, CLTC, TRIM28, KLHL40, HSPB1, APEX1,
SET, ADGRV1, PSMA5, PSMC2, PUF60, UPF1, PDCD10, RIGI, MAX, SF3A1, CELF2, PSMA3, USP34, NOTCH1, DYNLL2, ATP6V1C1, PTBP3, TMTC2, TPM3, SMURF2, PSMB5, PML, MAPK1, CASP10, RANBP2,
IPO5, PPIH, PLCB3, SPTBN1, PSMD2, PSMD13, KPNB1, SRP14, CAPZA1, AMER1, UTP14A, RBMS1, SKIL, PPP2R5D, NCK2, PKM, PIN1, AKAP9, PCNA, TMEM33, IQGAP1, CDC42EP1, PTBP1, RPS27A, SEC31A,
SF3B2, MYOT, CRMP1, EPB41L3, COPB1, SPTAN1, EHD1, MAP3K4, LASP1, OGT, PSMD3, PIAS1, ZNF318, PSMC5, ENO1, PPP1R2, TP53, KHDRBS1, PSMB1, EDNRA, UBQLN2, KLC1, DAXX, PPP1CA, LMO2,
CCDC77, BANF1, SMAD6, PSMF1, RALY, SNRNP48, RNPC3, PLAA, SMURF1, IQGAP3, CSNK1E, PPM1A, RAC1, AMMECR1, SELENBP1, ATP6V1E1, RRP36, FCSK, PSMB6, LDHB, MYBBP1A, WNK1, RAB7A, HMMR, DACT1,
CDK5, CAMSAP2, PSMD14, HSD17B4, PSMA8, CAPZA2, CAND1, PPP2CB, DIXDC1, ATP6V1A, ARL2, SCN3A, STIP1, MAPK3, HERC1, WNT3A, TNKS2, VIPAS39, AKAP11, FLNA, PPP2R2A, XRCC5, TGFBR1, GAK, PSMD8,
PSMD12, PPP2R5E, BBS9, CSE1L, XPOT, ARHGEF2, ACTN4, CAV1, PSMD10, H1-4, TFRC, EZR, ERI2, PDCD7, RDX, EEF1A1, STX3, RUNX2, YTHDC2, SART3, PLEC, LGALS4, ACTG1, PSMB9, EHD4,
CSNK1A1, CTNNA1, XPO1, SRP68, CFL1, ELAVL1, MYC, ACTN1, MATR3, FBXW11, PSMA7, ANP32A, TFDP1, TRIM33, GPA33, PSMB2, SUPT16H, BTRC, FNTA, MYH2, TNPO1, PIMREG, COMMD5, CDH1, PSMD5

Set: AXIN1
axin 1. This gene encodes a cytoplasmic protein which contains a regulation of G-protein signaling (RGS) domain and a dishevelled and axin (DIX) domain. The encoded protein interacts with adenomatosis polyposis coli, catenin beta-1, glycogen synthase kinase 3 beta, protein phosphate 2, and itself. This protein functions as a negative regulator of the wingless-type MMTV integration site family, member 1 (WNT) signaling pathway and can induce apoptosis. The crystal structure of a portion of this protein, alone and in a complex with other proteins, has been resolved. Mutations in this gene have been associated with hepatocellular carcinoma, hepatoblastomas, ovarian endometriod adenocarcinomas, and medullablastomas. Two transcript variants encoding distinct isoforms have been identified for this gene. [provided by RefSeq, Dec 2010] (NCBI Entrez Gene Database, 8312)
Link: http://www.ncbi.nlm.nih.gov/gene/8312
